NEUROG3 (neurogenin 3)
Homo sapiens, ChEA3 tissue library, skin

Content: genes co-expressed with the factor in samples of this tissue

Co-expressed genes (300):
TAGLN3, IGFBPL1, IGDCC3, LRRC4B, NXPH1, KCNQ2, SEMA5B, BTBD17, OR10AH1P, DBX1, CRB2, SOX3, POU3F4, MCCD1P2, TRAPPC13P1, CTNND2, TMEM151B, LRRC55, FIGNL2, BRSK2, PRTG, COL2A1, TOX3, SPSB4, GBX2,
CACNG7, FGFBP3, CCDC177, DEFB103B, NKAIN4, CRABP1, TMEM121B, PCDH8, WSCD1, CRMP1, EFNA2, POU3F2, SOX1, NES, TTYH1, RHBDL3, SEPTIN3, AC091813.2, RP1-43O17.2, RFX4, KLHDC8A, RP11-216N14.5, CPNE4, TRBV23OR9-2, DPYSL5,
PTPRZ1, DEFB103A, PTPRD, APC2, CNTFR, ILDR2, CYP26A1, EPCIP, NCAN, PEG10, MSI1, MMD2, PLCH1, MEX3A, EFCC1, TUBB2B, NLGN3, HNRNPUP1, CELF3, SHD, RGMA, ST8SIA2, TMEM200C, DPYSL4, MARCKSL1,
GSX2, SMOC1, EN2, DCC, KRT8P19, RNF223, RPRML, HSPD1P10, ADGRL2, GAP43, RP11-364B14.3, ZNF423, SCRT1, SOX11, NXPH2, CBX2, RP1-161N10.1, CTXN1, RP11-18M17.1, POU3F3, NEUROG2, RNASE7, LCE1B, SALL2, MACROH2A2,
CACNG4, TAAR3P, PRR36, DTX4, OR7E41P, PLPPR3, LCE4A, KCNH8, FXYD6, LRIG1, TUBA1A, LPL, B4GALNT4, LGI2, AP000322.53, CH507-396I9.3, DUX4L45, LY6H, ST6GALNAC5, GALP, PLCXD2, RCOR2, TRIM24, LRRN1, CKB,
PREX1, CTC-398G3.6, MLC1, CENPV, CNPY1, CALB1, CRISPLD1, NKAIN1, PAX5, PCDH19, KCNC1, HRH3, CAMKV, KLK9, ZNRF4, NEFM, OR5AK4P, PHF21B, GXYLT1P3, PDZD4, LRRTM3, VN1R69P, TMSB15A, FAM171A2, TTBK1,
STMN3, MSMP, PTPRN2, OR1M1, APLP1, AQP12A, ATP5PD, SNAI1P1, IFNL3P1, HMGN2P6, MDK, GAL3ST3, GSX1, CACNG5, MAGEL2, GREB1L, SYCN, TMEM132B, SLC8A3, PPM1E, MARK2P8, PROM1, ZSCAN1, ABHD17AP9, PATZ1,
OR5AK2, SORBS2, ADAD1P2, SMO, PODXL2, TENM3, FREM1, CLDN17, KLHL14, CTD-2410N18.5, KCNK16, RGS8, RP11-434H6.2, BASP1P1, TNRC18P1, IL6RP1, MGAT3, PCDH15, NECAB2, FCHSD1, NASP, SOX21, HIC2, ZBTB12, TPPP2,
ARVCF, MTTP, DCAF12L2, RP11-72M10.7, IGF2BP1, FAM131B, AKR1D1P1, HES3, FZD3, PLCXD1, SPATA31A1, GPC4, SNX18P13, KIF26A, NEFL, RBPMS2, OR4C46, NXF4, KIF5C, KRT17P6, LCE2C, NELL2, GRM3, GREB1, OACYLP,
ANKRD63, ILF3, SOX2, TEAD2, ZDHHC22, SATL1, CELSR3, TMEFF1, MYH10, PSPC1, ZIC1, ZNF48, PRDM12, ISYNA1, CNIH2, GPC2, KIRREL2, CENPVL1, RP11-141O19.1, COL26A1, LMNB1, PNMA2, RP11-583F24.3, TRBV12-5, KIF1B,
ADCYAP1R1, EIF4HP1, RP4-539M6.18, TCF3, CADM4, RP11-356O22.4, THAP12P3, RP11-392L5.2, HMGN2P15, RP11-476I15.6, GDF1, ARC, AC073135.8, CICP6, KLHL25, AKAP1, BCL9, RTP5, RP11-118B18.3, OR4C48P, ADD2, PSG7, DOT1L, TSPAN11, EIF4E1B,
TIMELESS, RP11-22N12.2, PTN, BSN, ACP7, CDO1, RP11-96L14.8, KCNJ4, MAPK10, WFIKKN1, PRR9, SHISA7, PLPPR5, MAGI1, CENPVL3, PDYN, GNG4, BHLHE23, IGLV3-2, CCNJ, RP11-506B6.5, FTCD, TUBB2A, PVALB, LINGO1
